microRNA set: TMEM92
Species: Homo sapiens
Database: miEAA, miRTarBase mature

microRNAs (9):
- hsa-miR-150-5p
- hsa-miR-2116-3p
- hsa-miR-24-3p
- hsa-miR-4713-5p
- hsa-miR-513c-5p
- hsa-miR-514b-5p
- hsa-miR-5196-3p
- hsa-miR-532-3p
- hsa-miR-6814-5p
